# GO0004602 glutathione peroxidase activity

Organism: Mus musculus
Source: miEAA, miRWalk GO mature

microRNAs (4):
mmu-miR-122-5p mmu-miR-124-3p mmu-miR-136-5p mmu-miR-223-3p
